cytolysis
Homo sapiens, Harmonizome dataset GeneRIF Biological Term Annotations

The rupture of cell membranes and the loss of cytoplasm. (Gene Ontology, GO_0019835)

Set type: biological term
Association: gene-biological term associations from literature-supported statements describing functions of genes
Measurement: association by literature curation

Genes (28):
BIRC5 CAP1 CD1A CD1B CD1C CD1D GH1 GRP GZMM HCST HLA-A HLA-E HLA-G HSPA1A IFNA1 IGF1 IL15 KLRK1 MAP2K1 MAP2K2 MAPK1 MICA MICB PLA2G4A PLAU
STAT1 TP53 XIAP
